peptidylglycine monooxygenase activity (GO:0004504)
Mus musculus, miEAA, GO Annotations indirect mature

microRNAs (1):
mmu-miR-340-5p
